Organism: Danio rerio
Source: Alliance of Genome Resources curated wild-type expression
Aspect: zebrafish anatomy

Genes expressed here (7):
- adra2a (adrenoceptor alpha 2A): (Adult, immunohistochemistry) PMID:18300261
- dao.2 (D-amino acid oxidase, tandem duplicate 2): (Larval:Days 7-13, RNA in situ); (Larval:Day 6, RNA in situ); 5 more
- ghsra (growth hormone secretagogue receptor a): (Adult, RNA in situ) PMID:20138234
- ghsrb (growth hormone secretagogue receptor b): (Adult, RNA in situ) PMID:20138234
- mpz (myelin protein zero): (Adult, immunohistochemistry) PMID:21452240
- prr12a (proline rich 12a): (Adult, RNA in situ) PMID:38674426
- prr12b (proline rich 12b): (Adult, RNA in situ) PMID:38674426

Structure: ventrolateral optic tract
Identifier: ZFA:0000708
Synonyms: ventrolateral optic tracts
Parent terms: is a diencephalic white matter; part of optic tract
